GO term: prenyltransferase activity
Species: Candida tropicalis MYA-3404
Database: Gene Ontology annotations
Description: Catalysis of the transfer of a prenyl group from one compound (donor) to another (acceptor).
Identifier: GO:0004659
Parent terms: is a transferase activity, transferring alkyl or aryl (other than methyl) groups
Child terms with annotated genes: protein prenyltransferase activity (4); protoheme IX farnesyltransferase activity (1); squalene synthase [NAD(P)H] activity (1)
Aspect: molecular function
Evidence codes: IEA electronic annotation

Genes annotated directly (3):
- CTRG_05324 (protoheme IX farnesyltransferase): enables, IEA
- CTRG_05785 (4-hydroxybenzoate octaprenyltransferase): enables, IEA
- RER2 (ditrans,polycis-polyprenyl diphosphate synthase): enables, IEA

Further genes annotated to more specific terms (5):
- BET2 (Rab geranylgeranyltransferase)
- BET4 (Rab geranylgeranyltransferase)
- CDC43 (protein geranylgeranyltransferase type I subunit)
- ERG9 (bifunctional farnesyl-diphosphate farnesyltransferase/squalene synthase)
- RAM2 (bifunctional protein farnesyltransferase/protein geranylgeranyltransferase)
